Gene-disease associations from all sources, text mining included, DisGeNET
Organism: Homo sapiens
Each line gives the genes, then the name.

COL11A1, LIFR -> Broad ischia
BPTF, SON -> Broad lateral eyebrow
BGN -> Broad long bone diaphyses
IHH -> Broad metacarpal epiphyses
COL10A1 -> Broad middle phalanx of finger
ZNF141 -> Broad phalanges of the 5th finger
FBN1, FLNA, RAI1, ADAMTS10 -> Broad phalanges of the hand
SPATA5 -> Broad proximal phalanx of the hallux
GPC4, GPC3, FIG4, VAC14 -> Broad secondary alveolar ridge
FBN1, LONP1, ADAMTS10 -> Broad skull
SHOX -> Broad ulna
HNRNPK, TRIM8 -> Broad uvula
LRRC4, C1orf52 -> Brodie's abscess
ATP2A1, MSR1 -> Brody myopathy
ABCC11, APOD -> Bromhidrosis
COL2A1 -> Bronchial Fistula
TP53 -> Bronchial Neoplasms
ADO -> Bronchial artery aneurysm
KMT2D, KMT2B -> Bronchial isomerism
COPD, CHI3L1, HDAC2, IL17A, IL20RA -> Bronchial wall thickening
IFNG -> Bronchiolitis, Exudative
IFNG -> Bronchiolitis, Proliferative
IL10, MAPK8, STAT4, XPC -> Bronchitis in children
COL18A1 -> Bronchobiliary fistula
ALB, C20orf181 -> Bronchopleural Fistula
MBL2 -> Bronchopulmonary disease
CFTR -> Bronchopulmonary infection
TGFB1 -> Bronchospasm, Exercise-Induced
CHN1, DURS1 -> Brown Tendon Sheath Syndrome
OCA2, TYRP1 -> Brown oculocutaneous albinism
PTH -> Brown tumor of hyperparathyroidism
HMBS -> Brown urine
SLC52A3, SLC52A2, TARDBP, UBQLN1 -> Brown-Vialetto-Van Laere Syndrome 1
SLC52A3, SLC52A2, TARDBP, UBQLN1 -> Brown-Vialetto-Van Laere syndrome
REV1 -> Brucellosis in animals
NPC1 -> Brucellosis, Pulmonary
FKBP10, PLOD2 -> Bruck syndrome 1
PLOD2, FKBP10 -> Bruck syndrome 2
SCN1B, SCN5A, SCN10A, HEY2 -> Brugada ECG Pattern
GPD1L -> Brugada Syndrome 2
